Organism: Mus musculus
Source: miEAA, NPInter mature

microRNAs (3):
mmu-miR-299a-3p, mmu-miR-877-3p, mmu-miR-872-3p

microRNA set: Wdr43
